Gene set: Aortic coarctation
Species: Homo sapiens
Database: Enrichr library Rare Diseases GeneRIF Gene Lists
Set type: genes associated with a disease
Resource: https://www.ncbi.nlm.nih.gov/gene/about-generif

Genes (46):
ACTA2 TGFB1 CYP11B2 RNF213 PTPN11 MEIS2 JAG1 MTHFR TBL1Y F5 MMP1 FBN1 AGT TNNI3 NKX2-5 ADRB2 ACE SMAD4 MATR3 GATA5 SHOX KCNJ2 EDN1 FLNA AGTR1
AGTR2 SH2B1 ADRB1 NPPB FOXC1 APP ITGB1BP2 ERBB4 F2 GNB3 NOTCH1 NOS3 SRY RMND5A KMT2D MCTP2 GRK4 KAT2B CNN1 COL1A1 TBX2
